Organism: Mus musculus
Source: Alliance of Genome Resources disease annotations (part 2 of 2)
Evidence codes: IEA electronic annotation; TAS traceable author statement

Associated genes, continued:
- Reg3b: marker via orthology, IEA based on Reg3b (Rno)
- Abcg2: marker via orthology, IEA based on Abcg2 (Rno)
- Cyp2c39: implicated via orthology, IEA based on CYP2C9 (Hsa)
- Esr1: implicated via orthology, IEA based on ESR1 (Hsa)
- Rbfox2: marker via orthology, IEA based on RBFOX2 (Hsa)
- Cpb2: marker via orthology, IEA based on CPB2 (Hsa)
- Hsd17b3: marker via orthology, IEA based on Hsd17b3 (Rno)
- Pax4: implicated via orthology, IEA based on PAX4 (Hsa); IEA based on PAX4 (Hsa), Pax4 (Rno)
- Stx1a: marker via orthology, IEA based on STX1A (Hsa)
- Phox2a: implicated, TAS (Phox2a/Inppl1<tm1Ssch>) PMID:11343120
- Crhr1: marker via orthology, IEA based on Crhr1 (Rno)
- Adipoq: marker via orthology, IEA based on ADIPOQ (Hsa), Adipoq (Rno) | implicated via orthology, IEA based on ADIPOQ (Hsa)
- Mmp9: marker via orthology, IEA based on MMP9 (Hsa), Mmp9 (Rno)
- Apoa1 (apolipoprotein A-I): marker via orthology, IEA based on APOA1 (Hsa)
- Fga: marker via orthology, IEA based on FGA (Hsa)
- Adamts20: implicated via orthology, IEA based on gon-1 (Cel)
- Mif (macrophage migration inhibitory factor (glycosylation-inhibiting factor)): marker via orthology, IEA based on Mif (Rno)
- Gstm2: implicated via orthology, IEA based on GSTM1 (Hsa)
- Vps26a: implicated via orthology, IEA based on VPS26A (Hsa)
- Mir29a: marker via orthology, IEA based on MIR29A (Hsa)
- Adcy3: implicated via orthology, IEA based on ADCY3 (Hsa)
- Nr1h2: implicated via orthology, IEA based on NR1H2 (Hsa)
- Apom: implicated via orthology, IEA based on APOM (Hsa)
- Mmp1a (matrix metallopeptidase 1a (interstitial collagenase)): marker via orthology, IEA based on MMP1 (Hsa), Mmp1 (Rno)
- Il1b: marker via orthology, IEA based on IL1B (Hsa) | implicated via orthology, IEA based on IL1B (Hsa)
- Pappa: marker via orthology, IEA based on PAPPA (Hsa)
- Pomc: marker via orthology, IEA based on Pomc (Rno)
- Avp (arginine vasopressin): marker via orthology, IEA based on Avp (Rno)
- Syt13 (synaptotagmin XIII): marker via orthology, IEA based on SYT13 (Hsa)
- Dio2: implicated via orthology, IEA based on DIO2 (Hsa)
- Fgb: marker via orthology, IEA based on FGB (Hsa)
- Ak1: marker via orthology, IEA based on Ak1 (Rno)
- Hfe: implicated via orthology, IEA based on HFE (Hsa)
- Cat (catalase): marker via orthology, IEA based on CAT (Hsa)
- Ugt1a1 (UDP glucuronosyltransferase 1 family, polypeptide A1): marker via orthology, IEA based on Ugt1a1 (Rno)
- Gipr (gastric inhibitory polypeptide receptor): marker via orthology, IEA based on GIPR (Hsa) | implicated via orthology, IEA based on Gipr (Rno)
- Tbc1d4: implicated via orthology, IEA based on TBC1D4 (Hsa)
- Hbb-bs: implicated via orthology, IEA based on HBB (Hsa), Hbb-b1 (Rno)
- Kcnj11: marker via orthology, IEA based on Kcnj11 (Rno) | implicated via orthology, IEA based on KCNJ11 (Hsa)
- Asl: marker via orthology, IEA based on ASL (Hsa)
- Sell: implicated via orthology, IEA based on SELL (Hsa)
- Gp6: implicated via orthology, IEA based on GP6 (Hsa)
- Bglap2: marker via orthology, IEA based on BGLAP (Hsa)
- Adrb2: implicated via orthology, IEA based on ADRB2 (Hsa)
- Hsd3b1: marker via orthology, IEA based on Hsd3b1 (Rno)
- Star: marker via orthology, IEA based on Star (Rno)
- Tlr4: marker via orthology, IEA based on TLR4 (Hsa), Tlr4 (Rno) | implicated via orthology, IEA based on TLR4 (Hsa)
- Cers3: implicated via orthology, IEA based on LAG1 (Sce)
- Adam17: implicated via orthology, IEA based on ADAM17 (Hsa)
- Srd5a1: marker via orthology, IEA based on Srd5a1 (Rno)
- Ptgds: marker via orthology, IEA based on Ptgds (Rno)
- Ppp1r3a: implicated, TAS (Ppp1r3a<tm1Ptwc>) PMID:12606498 | implicated via orthology, IEA based on PPP1R3A (Hsa)
- a: implicated, TAS PMID:5468422 | marker via orthology, IEA based on ASIP (Hsa)
- Tlr2: marker via orthology, IEA based on Tlr2 (Rno)
- Klf11: implicated via orthology, IEA based on KLF11 (Hsa)
- Fgf2: marker via orthology, IEA based on FGF2 (Hsa)
- Rps6kb2 (ribosomal protein S6 kinase B2): implicated via orthology, IEA based on S6k (Dme)
- Gsk3b: marker via orthology, IEA based on Gsk3b (Rno)
- Ednra: marker via orthology, IEA based on Ednra (Rno)
- Igf1: implicated via orthology, IEA based on IGF1 (Hsa) | marker via orthology, IEA based on Igf1 (Rno)
- Ghr: implicated via orthology, IEA based on GHR (Hsa)
- Serpinc1 (serine (or cysteine) peptidase inhibitor, clade C (antithrombin), member 1): marker via orthology, IEA based on SERPINC1 (Hsa)
- Timp1: marker via orthology, IEA based on TIMP1 (Hsa)
- Arrb2: marker via orthology, IEA based on Arrb2 (Rno)
- Gch1: implicated via orthology, IEA based on GCH1 (Hsa)
- Mtnr1a: marker via orthology, IEA based on Mtnr1a (Rno)
- Apoc2: marker via orthology, IEA based on APOC2 (Hsa)
- Fbn1: marker via orthology, IEA based on Fbn1 (Rno)
- Ggt1: marker via orthology, IEA based on GGT1 (Hsa)
- Nfe2l1: implicated, TAS (Tg(Mafg-Nfe2l1)1Mym) PMID:25041126; TAS (Tg(Mafg-Nfe2l1)6Mym) PMID:25041126
- Sdc2: marker via orthology, IEA based on SDC2 (Hsa)
- Aanat: implicated via orthology, IEA based on Aanat (Rno)
- Bdnf: marker via orthology, IEA based on BDNF (Hsa)
- Ikbkb: implicated via orthology, IEA based on IKBKB (Hsa)
- Bmal2: implicated via orthology, IEA based on BMAL2 (Hsa)
- Apoh: marker via orthology, IEA based on APOH (Hsa)
- Mki67: marker via orthology, IEA based on Mki67 (Rno)
- Tgfb1: marker via orthology, IEA based on TGFB1 (Hsa), Tgfb1 (Rno)
- Sdf2l1: implicated via orthology, IEA based on Sdf2l1 (Rno)
- Tnfrsf1a: marker via orthology, IEA based on Tnfrsf1a (Rno)
- Kcnq1: implicated via orthology, IEA based on KCNQ1 (Hsa)
- Agrp: implicated via orthology, IEA based on AGRP (Hsa) | marker via orthology, IEA based on Agrp (Rno)
- Cyp2c38: implicated via orthology, IEA based on CYP2C9 (Hsa)
- Bche: implicated via orthology, IEA based on BCHE (Hsa)
- Mmp3 (matrix metallopeptidase 3): marker via orthology, IEA based on Mmp3 (Rno)
- Iapp: implicated, TAS (Tg(Ins2-IAPP)L13Gjsc) PMID:18633116 | marker via orthology, IEA based on IAPP (Hsa)
- Mmp1b (matrix metallopeptidase 1b (interstitial collagenase)): marker via orthology, IEA based on MMP1 (Hsa)
- Trpc1: marker via orthology, IEA based on Trpc1 (Rno)
- Aff1: implicated via orthology, IEA based on lilli (Dme)
- Slc2a3 (solute carrier family 2 (facilitated glucose transporter), member 3): marker via orthology, IEA based on SLC2A3 (Hsa)
- Insrr: implicated via orthology, IEA based on InR (Dme)
- Bglap: marker via orthology, IEA based on BGLAP (Hsa)
- Defb1: marker via orthology, IEA based on Defb1 (Rno)
- H2-Aa (histocompatibility 2, class II antigen A, alpha): implicated via orthology, IEA based on HLA-DQA1 (Hsa)
- Adipor2: implicated via orthology, IEA based on ADIPOR2 (Hsa)
- P2ry12: implicated via orthology, IEA based on P2RY12 (Hsa)
- Akt2 (Akt serine/threonine kinase 2): implicated via orthology, IEA based on AKT2 (Hsa), Akt (Dme) | marker via orthology, IEA based on AKT2 (Hsa) | implicated, TAS (Akt2<tm1.1Mbb>) PMID:11387480
- Gh: marker via orthology, IEA based on Gh1 (Rno)
- Arx: marker via orthology, IEA based on Arx (Rno)
- Esrra: implicated via orthology, IEA based on ESRRA (Hsa)
- Alms1: implicated via orthology, IEA based on ALMS1 (Hsa), alms1 (Dre)
- Pcsk1: implicated via orthology, IEA based on PCSK1 (Hsa), Pcsk1 (Rno) | marker via orthology, IEA based on Pcsk1 (Rno)
- Gadd45gip1 (growth arrest and DNA-damage-inducible, gamma interacting protein 1): implicated, TAS (Gadd45gip1<tm2Kong>) PMID:25660120
- Cadm2: implicated via orthology, IEA based on CADM2 (Hsa)
- Fxn: implicated via orthology, IEA based on FXN (Hsa)
- Cyp11b2: implicated via orthology, IEA based on CYP11B2 (Hsa)
- Cst3 (cystatin C): marker via orthology, IEA based on CST3 (Hsa)
- Hnf1b: implicated via orthology, IEA based on HNF1B (Hsa)
- Cyp2c29 (cytochrome P450, family 2, subfamily c, polypeptide 29): implicated via orthology, IEA based on CYP2C9 (Hsa) | marker via orthology, IEA based on Cyp2c6 (Rno)
- H19: marker via orthology, IEA based on H19 (Hsa)
- Cers6: implicated via orthology, IEA based on LAG1 (Sce)
- Ffar1: implicated via orthology, IEA based on FFAR1 (Hsa)
- Syt4: marker via orthology, IEA based on SYT4 (Hsa)
- Abcb1a: implicated via orthology, IEA based on ABCB1 (Hsa)
- Slc30a8: implicated via orthology, IEA based on SLC30A8 (Hsa)
- Mfn2: marker via orthology, IEA based on MFN2 (Hsa)
- Fgg: marker via orthology, IEA based on FGG (Hsa)
- Kl: marker via orthology, IEA based on Kl (Rno)
- Dpp4: implicated via orthology, IEA based on DPP4 (Hsa)
- Irs1: implicated, TAS (Irs1<tm1Tka>) PMID:7969452 | implicated via orthology, IEA based on IRS1 (Hsa); IEA based on IRS1 (Hsa), Irs1 (Rno), chico (Dme)
- Fabp3: implicated via orthology, IEA based on FABP3 (Hsa)
- Pik3c2g: implicated via orthology, IEA based on PIK3C2G (Hsa)
- Clps (colipase, pancreatic): implicated via orthology, IEA based on CLPS (Hsa)
- Prkci: implicated, TAS (Prkci<tm1Rfar>) PMID:17641777
- Pax6: marker via orthology, IEA based on Pax6 (Rno)
- Apln: marker via orthology, IEA based on APLN (Hsa)
- Cers2: implicated via orthology, IEA based on LAG1 (Sce)
- Ctf1: implicated, TAS (Ctf1<tm1Msd>) PMID:21803294
- Smad4: marker via orthology, IEA based on Smad4 (Rno)
- Ednrb (endothelin receptor type B): implicated via orthology, IEA based on Ednrb (Rno)
- Nr2f1: implicated via orthology, IEA based on svp (Dme)
- Fabp2: implicated via orthology, IEA based on FABP2 (Hsa)
- Eif3f: marker via orthology, IEA based on Eif3f (Rno)
- Gpt: marker via orthology, IEA based on Gpt (Rno)
- Ccr5: marker via orthology, IEA based on CCR5 (Hsa), Ccr5 (Rno)
- Pparg: implicated via orthology, IEA based on PPARG (Hsa)
- Vcam1: marker via orthology, IEA based on VCAM1 (Hsa)
- Ugt1a6b: marker via orthology, IEA based on Ugt1a6a (Rno)
- Akt1: marker via orthology, IEA based on Akt1 (Rno) | implicated via orthology, IEA based on Akt (Dme), Akt1 (Rno)
- Dnmt1: marker via orthology, IEA based on Dnmt1 (Rno)
- Mapk3: implicated via orthology, IEA based on Mapk3 (Rno)
- Gstp2: implicated via orthology, IEA based on GSTP1 (Hsa)
- Adra2a: implicated via orthology, IEA based on ADRA2A (Hsa) | marker via orthology, IEA based on Adra2a (Rno)
- Lipc: implicated via orthology, IEA based on LIPC (Hsa)
- Sphk1 (sphingosine kinase 1): implicated via orthology, IEA based on SPHK1 (Hsa)
- Shbg: implicated via orthology, IEA based on SHBG (Hsa)
- Gnb3: implicated via orthology, IEA based on GNB3 (Hsa)
- Mpst: marker via orthology, IEA based on Mpst (Rno)
- Bcl11b (B cell leukemia/lymphoma 11B): implicated via orthology, IEA based on Cph (Dme)
- Ctsj: marker via orthology, IEA based on CTSL (Hsa)
- Abcc2: marker via orthology, IEA based on Abcc2 (Rno)
- Atp5f1b: marker via orthology, IEA based on Atp5f1b (Rno)
- Pklr: implicated via orthology, IEA based on PKLR (Hsa)
- Hsd11b1: marker via orthology, IEA based on Hsd11b1 (Rno) | implicated via orthology, IEA based on HSD11B1 (Hsa)
- Bax: marker via orthology, IEA based on Bax (Rno)
- Casq1: implicated via orthology, IEA based on CASQ1 (Hsa)
- Bcl11a: implicated via orthology, IEA based on Cph (Dme)
- F2: marker via orthology, IEA based on F2 (Hsa)
- Ugt1a7c: marker via orthology, IEA based on Ugt1a7c (Rno)
- Lcn2: marker via orthology, IEA based on LCN2 (Hsa)
- Nos3 (nitric oxide synthase 3, endothelial cell): marker via orthology, IEA based on Nos3 (Rno)
- BC051665: marker via orthology, IEA based on CTSL (Hsa)
- Src: implicated via orthology, IEA based on SRC (Hsa), Src (Rno)
- Pik3c2a: marker via orthology, IEA based on PIK3C2A (Hsa)
- Hp: marker via orthology, IEA based on Hp (Rno)
- Calca (calcitonin/calcitonin-related polypeptide, alpha): marker via orthology, IEA based on Calca (Rno)
- Ghrl: implicated via orthology, IEA based on GHRL (Hsa)
- Uchl1: implicated via orthology, IEA based on Uch (Dme)
- Uts2: marker via orthology, IEA based on UTS2 (Hsa) | implicated via orthology, IEA based on UTS2 (Hsa)
- Slc9a1: marker via orthology, IEA based on Slc9a1 (Rno)
- Ptgs2: marker via orthology, IEA based on Ptgs2 (Rno)
- Nfe2l2: marker via orthology, IEA based on Nfe2l2 (Rno)
- Dcx: marker via orthology, IEA based on Dcx (Rno)
- Rps6kb1: implicated via orthology, IEA based on S6k (Dme)
- Cel: implicated via orthology, IEA based on CEL (Hsa)
- Oga: implicated via orthology, IEA based on oga-1 (Cel)
- Aqp7: marker via orthology, IEA based on AQP7 (Hsa)
- Lpl: implicated via orthology, IEA based on LPL (Hsa) | marker via orthology, IEA based on LPL (Hsa), Lpl (Rno)
- Nr0b2: implicated via orthology, IEA based on NR0B2 (Hsa)
- Parp1 (poly (ADP-ribose) polymerase family, member 1): implicated via orthology, IEA based on parp-1 (Cel) | marker via orthology, IEA based on PARP1 (Hsa)
- Tnf: implicated via orthology, IEA based on Tnf (Rno) | marker via orthology, IEA based on TNF (Hsa)
- Cxcl10: marker via orthology, IEA based on CXCL10 (Hsa)
- Foxa2: marker via orthology, IEA based on Foxa2 (Rno) | implicated via orthology, IEA based on FOXA2 (Hsa)
- Mtr: implicated via orthology, IEA based on metr-1 (Cel) | marker via orthology, IEA based on Mtr (Rno)
- F7: marker via orthology, IEA based on F7 (Hsa) | implicated via orthology, IEA based on F7 (Hsa), F7 (Rno); IEA based on F7 (Hsa)
- Edn1: marker via orthology, IEA based on EDN1 (Hsa), Edn1 (Rno)
- Bglap3: marker via orthology, IEA based on BGLAP (Hsa)
- Nppb: marker via orthology, IEA based on NPPB (Hsa), Nppb (Rno)
- Akt3: implicated via orthology, IEA based on Akt (Dme)
- Hhex: implicated via orthology, IEA based on HHEX (Dme)
- Rbp4: implicated via orthology, IEA based on RBP4 (Hsa) | marker via orthology, IEA based on RBP4 (Hsa), Rbp4 (Rno); IEA based on RBP4 (Hsa)
- Ptprd: implicated via orthology, IEA based on PTPRD (Hsa)
- Cd40lg: marker via orthology, IEA based on CD40LG (Hsa)
- Slc2a4: implicated, TAS (Slc2a4<tm1Mch>) PMID:9334720 | implicated via orthology, IEA based on SLC2A4 (Hsa)
- Pnpla3: implicated via orthology, IEA based on PNPLA3 (Hsa)
- Ppargc1a: marker via orthology, IEA based on PPARGC1A (Hsa), Ppargc1a (Rno) | implicated via orthology, IEA based on PPARGC1A (Hsa)
- Bcl2 (B cell leukemia/lymphoma 2): marker via orthology, IEA based on Bcl2 (Rno)
- Bscl2 (BSCL2 lipid droplet biogenesis associated, seipin): implicated via orthology, IEA based on Bscl2 (Rno)
- Rhebl1: implicated via orthology, IEA based on Rheb (Dme)
- Icam1: marker via orthology, IEA based on ICAM1 (Hsa), Icam1 (Rno)
- Pik3cd: implicated via orthology, IEA based on Pi3K92E (Dme)
- Cyp11b1: implicated via orthology, IEA based on CYP11B2 (Hsa)
- Enpp1: implicated via orthology, IEA based on ENPP1 (Hsa)
- Ctss: marker via orthology, IEA based on CTSS (Hsa)
- Mapk8ip1: implicated via orthology, IEA based on MAPK8IP1 (Hsa)
- Syt11: marker via orthology, IEA based on SYT11 (Hsa)
- Calm1: marker via orthology, IEA based on Calm1 (Rno)
- Gfpt1: marker via orthology, IEA based on GFPT1 (Hsa)
- Crtc2: implicated via orthology, IEA based on Crtc2 (Rno)
- mt-Nd1: marker via orthology, IEA based on Mt-nd1 (Rno) | implicated via orthology, IEA based on MT-ND1 (Hsa)
- Pdx1: implicated via orthology, IEA based on PDX1 (Hsa) | marker via orthology, IEA based on PDX1 (Hsa), Pdx1 (Rno)
- Ptgis: marker via orthology, IEA based on PTGIS (Hsa)
- Adcy5: marker via orthology, IEA based on Adcy5 (Rno)
- Ube2e2: implicated via orthology, IEA based on UBE2E2 (Hsa)
- F12: marker via orthology, IEA based on F12 (Hsa)
- Cers4: implicated via orthology, IEA based on LAG1 (Sce)
- Calm3: marker via orthology, IEA based on Calm1 (Rno)
- Pth: implicated via orthology, IEA based on PTH (Hsa)
- Timo: implicated, TAS (Timo) PMID:17652166
- Ifng (interferon gamma): implicated via orthology, IEA based on IFNG (Hsa)
- Irs2 (insulin receptor substrate 2): implicated, TAS (Irs2<tm1Mfw>) PMID:9495343; TAS (Irs2<tm1Tka>) PMID:11078455; TAS (Irs2<tm2Mfw>) PMID:15467829 | implicated via orthology, IEA based on IRS2 (Hsa), chico (Dme)
- Socs3: marker via orthology, IEA based on SOCS3 (Hsa), Socs3 (Rno)
- Apob: marker via orthology, IEA based on APOB (Hsa)
- Aff2: implicated via orthology, IEA based on lilli (Dme)
- Chi3l1: marker via orthology, IEA based on CHI3L1 (Hsa)
- Prkaa2: implicated via orthology, IEA based on PRKAA2 (Hsa)
- Abcc8: implicated via orthology, IEA based on ABCC8 (Hsa)
- Btc: implicated via orthology, IEA based on BTC (Hsa)
- Dcn: marker via orthology, IEA based on DCN (Hsa)
- Trpa1: implicated via orthology, IEA based on Trpa1 (Rno)
- Abcb1b (ATP-binding cassette, sub-family B member 1B): implicated via orthology, IEA based on ABCB1 (Hsa)
- Nr2f6 (nuclear receptor subfamily 2, group F, member 6): implicated via orthology, IEA based on svp (Dme)
- Ogt: implicated via orthology, IEA based on ogt-1 (Cel)
- Agt: marker via orthology, IEA based on AGT (Hsa)
- Mapk9: implicated via orthology, IEA based on MAPK9 (Hsa), Mapk9 (Rno)
- Serpinf1 (serine (or cysteine) peptidase inhibitor, clade F, member 1): implicated via orthology, IEA based on Serpinf1 (Rno); IEA based on SERPINF1 (Hsa) | marker via orthology, IEA based on SERPINF1 (Hsa), Serpinf1 (Rno)
- Ins2: implicated via orthology, IEA based on INS (Hsa) | implicated, TAS (Ins2<Akita>) PMID:17911348

Further genes annotated to more specific terms (115):
9530026P05Rik A2m Ace2 Aldh3b1 Aldh3b2 Aldh3b3 Ang Ang2 Ang3 Ang4 Ang5 Ang6 Angpt1 Apoa4 Apoc3 Aqp4 Atg7 Bcor Bdkrb1 Cald1 Calu Ccl12 Ccn1 Cd28 Cd34
Cd59a Cd59b Cfb Cfh Cfhr4 Cldn1 Clu Col5a2 Col6a3 Coro1c Cyba Dll4 Egfr Eln Elovl4 Eng Enpp2 Ep300 F13a1 Fas Flt1 Fn1 Gapdh Gapdhrt Gapdhrt2
Gc Glul Gp1ba Gpx1 Gsr H2-Ab1 H2-D1 H2-Eb1 H2-Eb2 H2-K1 H2-L H2-M10.1 H2-M10.2 H2-M10.4 H2-M2 H2-M3 H2-Q1 H2-Q10 H2-Q2 H2-Q4 H2-Q6 H2-Q7 H2-Q8 H2-T23 Hgf
Hras Igfbp1 Il18 Il1a Il6ra Ireb2 Itga4 Itgam Itgb3 Kcnj10 Kdm1a Keap1 Map3k8 Mesp1 Mir320 Mir423 Mmp14 Mysm1 Ngf Nppa Npr3 Nutf2 Ocln Pdgfb Pdgfrb
Pf4 Pgf Pik3cg Plk4 Pten Ptk2b Robo1 Sgf29 Slit2 Sparc Srsf6 Thbs1 Timm44 Vdr Vtn

Disease: type 2 diabetes mellitus
A diabetes mellitus that is characterized by high blood sugar, insulin resistance, and relative lack of insulin.
Identifier: DOID:9352
Synonyms: adult-onset diabetes mellitus; diabetes mellitus, noninsulin-dependent, late-onset; Diabetes Mellitus, Type II; Diabetes mellitus with hyperinsulinemia; insulin-resistant diabetes mellitus; Ketosis-Resistant Diabetes Mellitus
Parent terms: is a diabetes mellitus
Child terms with annotated genes: lipoatrophic diabetes mellitus (1); diabetic angiopathy (203)
